GO term: transcription preinitiation complex assembly
Species: Mus musculus
Database: Gene Ontology annotations
Description: The formation of a large multiprotein-DNA complex that self-assembles on gene promoter through the sequential recruitment of the general initiation factors that compose the preinitiation complex (PIC). The PIC engages the RNA polymerase on its DNA template strand and sparks polymerization of the first few RNA nucleotides.
Identifier: GO:0070897
Synonyms: DNA-dependent transcriptional preinitiation complex assembly; DNA-templated transcriptional preinitiation complex assembly
Parent terms: is a protein-DNA complex assembly; part of DNA-templated transcription initiation
Child terms with annotated genes: RNA polymerase I preinitiation complex assembly (9); RNA polymerase II preinitiation complex assembly (51); RNA polymerase III preinitiation complex assembly (1)
Aspect: biological process
Evidence codes: IEA electronic annotation; IMP mutant phenotype

Genes annotated directly (4):
- Gtf2b (general transcription factor IIB): involved in, IEA
- Nfkbiz (nuclear factor of kappa light polypeptide gene enhancer in B cells inhibitor, zeta): involved in, IMP PMID:18319258
- Brf1 (BRF1, RNA polymerase III transcription initiation factor 90 kDa subunit): involved in, IEA
- Brf2 (BRF2, RNA polymerase III transcription initiation factor 50kDa subunit): involved in, IEA

Further genes annotated to more specific terms (59):
- Med28 (mediator complex subunit 28)
- Taf10 (TATA-box binding protein associated factor 10)
- Gtf2a1 (general transcription factor II A, 1)
- Taf3 (TATA-box binding protein associated factor 3)
- Med1 (mediator complex subunit 1)
- Taf4 (TATA-box binding protein associated factor 4)
- Med23 (mediator complex subunit 23)
- Ubtfl1 (upstream binding transcription factor, RNA polymerase I-like 1)
- Med16 (mediator complex subunit 16)
- Med7 (mediator complex subunit 7)
- Med4 (mediator complex subunit 4)
- Taf13 (TATA-box binding protein associated factor 13)
- Gtf2e2 (general transcription factor II E, polypeptide 2 (beta subunit))
- Med19 (mediator complex subunit 19)
- Taf5 (TATA-box binding protein associated factor 5)
- Taf11 (TATA-box binding protein associated factor 11)
- Taf1 (TATA-box binding protein associated factor 1)
- Med31 (mediator complex subunit 31)
- Med18 (mediator complex subunit 18)
- Taf7 (TATA-box binding protein associated factor 7)
- Taf7l (TATA-box binding protein associated factor 7 like)
- Taf12 (TATA-box binding protein associated factor 12)
- Med8 (mediator complex subunit 8)
- Polr1e (polymerase (RNA) I polypeptide E)
- Med30 (mediator complex subunit 30)
- Gtf2e1 (general transcription factor II E, polypeptide 1 (alpha subunit))
- Med6 (mediator complex subunit 6)
- Tbp (TATA box binding protein)
- Taf6l (TATA-box binding protein associated factor 6 like)
- Gtf2a2 (general transcription factor II A, 2)
- Med9 (mediator complex subunit 9)
- Med22 (mediator complex subunit 22)
- Med25 (mediator complex subunit 25)
- Taf2 (TATA-box binding protein associated factor 2)
- Bdp1 (B double prime 1, subunit of RNA polymerase III transcription initiation factor IIIB)
- Med14 (mediator complex subunit 14)
- Taf9 (TATA-box binding protein associated factor 9)
- Taf4b (TATA-box binding protein associated factor 4b)
- Med20 (mediator complex subunit 20)
- Taf6 (TATA-box binding protein associated factor 6)
- Gtf2f2 (general transcription factor IIF, polypeptide 2)
- Taf1b (TATA-box binding protein associated factor, RNA polymerase I, B)
- Med26 (mediator complex subunit 26)
- Esr1 (estrogen receptor 1 (alpha))
- Med17 (mediator complex subunit 17)
- Dr1 (down-regulator of transcription 1)
- Med15 (mediator complex subunit 15)
- Smarcb1 (SWI/SNF related BAF chromatin remodeling complex subunit B1)
- Taf1c (TATA-box binding protein associated factor, RNA polymerase I, C)
- Med29 (mediator complex subunit 29)
- Rrn3 (RRN3 RNA polymerase I transcription factor homolog (yeast))
- Taf8 (TATA-box binding protein associated factor 8)
- Ubtf (upstream binding transcription factor, RNA polymerase I)
- Med27 (mediator complex subunit 27)
- Smarca4 (SWI/SNF related, matrix associated, actin dependent regulator of chromatin, subfamily a, member 4)
- Med21 (mediator complex subunit 21)
- Med24 (mediator complex subunit 24)
- Med10 (mediator complex subunit 10)
- Med11 (mediator complex subunit 11)
